DeSanto-Shinawi syndrome
Xenopus tropicalis, Alliance of Genome Resources disease annotations

A syndrome that is characterized by global developmental delay apparent in infancy or early childhood and associated with characteristic dysmorphic facial features, such as broad forehead, depressed nasal bridge with bulbous nasal tip, and deep-set eyes and that has material basis in heterozygous mutation in the WAC gene on chromosome 10p11 or deletion at chromosome 10p12-p11.

Identifier: DOID:0081126
Synonyms: DESANTO-SHINAWI SYNDROME DUE TO WAC POINT MUTATION; DESSH; developmental delay, behavioral abnormalities, facial dysmorphism, and ocular abnormalities; Facial dysmorphism-developmental delay-behavioral abnormalities syndrome due to 10p11.21p12.31 microdeletion; Facial dysmorphism-developmental delay-behavioral abnormalities syndrome due to WAC point mutation; WAC-RELATED CONDITION
Parent terms: is a autosomal dominant disease; is a syndrome; is a Muscle Hypotonia; is a Developmental Disabilities; is a Eye Abnormalities; is a Craniofacial Abnormalities
Evidence codes: IEA electronic annotation

Associated genes (1):
- wac (WW domain containing adaptor with coiled-coil): implicated via orthology, IEA based on WAC (Hsa), wcy (Dme)
